microRNA: hsa-miR-135a-5p
Species: Homo sapiens
Database: DIANA-TarBase v9

Genes raised by the microRNA, by Western Blot (1):
CDKN1A

Targets supported by HITS-CLIP (238):
AACS, ACAT2, ACTR3B, ACVR1C, AHCYL1, AKAP6, ANGEL2, AP5M1, APPBP2, ARID4A, ARNT2, ARSB, ASCC2, ATAD2B, ATG3, BAG3, BCL9, BDP1, BRD8, CADM2, CADPS, CASD1, CASZ1, CBX5, CCAR2,
CCSAP, CDH6, CHD6, CHD8, CHD9, CLTC, CLVS2, CNNM2, COPS4, CPD, CPEB2, CPLX2, CPQ, CRBN, CSNK1G2, CYFIP1, DARS2, DDX17, DDX52, DENND4C, DHDDS, DHX40, DNAJC3, DNM2, DOCK3,
DOCK4, DSP, DST, EHBP1, EHD4, EIF2A, ELAVL4, ELF1, ELP3, ENSG00000203546, ENSG00000264187, ENSG00000285238, EP300, EPHA4, ERGIC3, ERI3, FAM161A, FAM221A, FGFR1OP2, FMNL2, FOCAD, FOXJ3, GANAB, GLS2, GLYR1,
GNAQ, GNG3, GOLGB1, GPR137B, GREB1, GRIN2B, GTF2A2, H4C14, H4C15, H4C4, HCN1, HEATR5A, HNRNPUL2, HSP90B1, IDI1, ILK, IPO11, IPO5, KBTBD2, KCNN2, KCTD16, KIF1A, KIF21A, KIF23, KLC2,
KLHL15, KNL1, KPNA3, LCLAT1, LRP1B, LRRC49, LYPLA1, MAP1B, MAPK8, MARCHF8, MBLAC2, MCTS1, MED12, MEF2C, MINK1, MIPOL1, MSANTD3-TMEFF1, MT-CYB, MTURN, MYOZ2, MYT1L, NCBP1, NCKAP1, NCOA2, NDNF,
NET1, NFE2L2, NFIL3, NLK, NOVA1, NUP153, OGFOD1, ORC4, OSBPL6, PABPC1, PAFAH1B1, PCDH7, PCNX1, PGAP1, PHLPP2, PIP4K2A, PLAGL1, PLXND1, PPIP5K1, PPP1R9B, PRKAA2, PRRC2B, PRRC2C, PSIP1, PSMC3,
PTK2, PTK2B, PTPN12, PTPN3, PTPN4, PTPN9, PTPRG, QARS1, QKI, RAB5A, RAD23B, RBBP6, RC3H2, RHOB, RORA, RPAP3, RPE, RPL27, RPL31, RPS6KB1, RYR2, SEC22B, SEC62, SEMA3F, SERINC3,
SH3PXD2B, SIKE1, SLBP, SLC15A4, SLC39A6, SMAD4, SP110, SPRING1, SRP72, STAM, SUB1, TADA1, TAF4, TAOK1, TBL1XR1, TENT2, TEX2, TIA1, TIMM8A, TMEFF1, TNIK, TNPO1, TNR, TPP2, TPST2,
TRIP12, TSC22D2, TUBA1B, UBAC2, UBQLN2, UCHL5, UNC5A, USP15, USP35, UTP25, UTRN, VAC14, VLDLR, VPS26B, VPS39, WBP4, WDR83, WNK1, YTHDF2, ZBED6, ZC3H11A, ZCCHC24, ZEB2, ZKSCAN3, ZNF134,
ZNF143, ZNF226, ZNF227, ZNF281, ZNF436, ZNF441, ZNF443, ZNF445, ZNF574, ZNF587, ZNF667, ZNF704, ZNF711

Targets supported by HITS-CLIP, PAR-CLIP (27):
CCNB1, CELF1, CHD4, CRAMP1, FOXN3, HEATR1, HNRNPA1, HNRNPD, HSDL2, HYCC2, LCOR, LONRF1, LRP6, MDM2, NCOA3, NSD1, PDS5A, PLD6, PSMG2, RBM12, RBPJ, SMC1A, SMG1, THRAP3, TM9SF3,
TOMM70, VCP

Targets supported by Immunohistochemistry, Luciferase Reporter Assay, Western Blot (1):
- TRPC1 (transient receptor potential cation channel subfamily C member 1)

Targets supported by Luciferase Reporter Assay (4):
- STAT6 (signal transducer and activator of transcription 6)
- SMAD5 (SMAD family member 5)
- BMPR2 (bone morphogenetic protein receptor type 2)
- EDN1 (endothelin 1)

Targets supported by Luciferase Reporter Assay, Western Blot (1):
BMI1

Targets supported by PAR-CLIP (348):
AAR2, ACBD5, ACTB, ACTG1, ACTR5, ADD3, ADGRL2, AEBP2, AFAP1, AHCTF1, AKIRIN1, AMER1, AMOTL2, ANP32E, AP2M1, APC, ARFGEF1, ARHGAP12, ARHGAP5, ARHGEF10, ARID1A, ARIH1, ASF1A, ASH1L, ATG4D,
ATP13A3, ATP1A1, ATP5PO, AVL9, B4GALT5, BAG5, BAX, BCL11A, BCL9L, BDNF, BHLHE41, BIRC5, BLTP1, BRCA1, BRD2, BTF3L4, BTG2, C18orf32, C1orf198, C6orf62, CAMK1D, CAPN3, CASKIN2, CCDC86, CCN2,
CCND2, CCNE1, CCT3, CD164, CDC123, CDC16, CDC42SE1, CDK19, CDK2AP2, CDKN1B, CDV3, CEMIP2, CHAF1B, CHD3, CLDN11, CLNS1A, CNIH1, CPVL, CREBRF, CRKL, CRTAP, CSDE1, CSE1L, CTDSP2, CTPS1,
CYB561D2, DBN1, DCAF8, DCLRE1B, DCP2, DCTN4, DDX19A, DDX39A, DERL1, DHX57, DICER1, DIDO1, DLG1, DNAH1, DNAH3, DNAJA2, DNAJC2, DPH1, DPP8, E2F2, EBF3, EDIL3, EEF2, EIF3A, EIF3B,
EIF4A1, EIF4EBP2, EIF4G2, EIF5A, ELAVL2, ELL, ELMO2, ENSG00000263020, EPC2, ETFA, EXTL3, FAF2, FAM107B, FASTKD5, FBXO28, FMR1, FOXK1, FUT9, G3BP1, GABPB1, GFM2, GNB2, GNG12, GNPTAB, GRPEL2,
GXYLT1, H1-4, H2AC17, H2AC25, H2AZ2, H2BC4, H3-3B, H4C8, HDAC5, HERC1, HIF1AN, HNRNPA0, HNRNPA2B1, HNRNPL, HNRNPR, HOXA10, HOXA9, HS1BP3, HS6ST3, HYOU1, IGF2BP1, IGF2BP2, IGF2BP3, IGFBP4, IGFBP5,
IL1RAPL1, INO80D, INPP4A, IRS4, JADE3, JMY, KCNK1, KDELR1, KDM6B, KHDC4, KHNYN, KLF11, KLHL23, KMT2E, LARP4, LDLR, LGR4, LMTK2, LOC112694756, LOC128125822, LPCAT4, LRATD2, LRBA, LRRC8B, LSM14B,
LZTS2, MACROH2A1, MAD2L2, MAPK1, MAPK1IP1L, MBNL1, MBTPS2, MCFD2, MDGA2, MED13, MED28, MEX3D, MFAP1, MFHAS1, MIER3, MITF, MLXIP, MRPL19, MRPS15, MSL2, MT-ND4, MT-ND5, MTDH, MYC, MYL12A,
MYO10, NAA10, NBR1, NCEH1, NFAT5, NFIA, NPR3, NPTN, NR2F2, NR3C1, NUCLEOLIN, OGT, OMA1, OPA3, OR51D1, PAG1, PARD3B, PCNA, PELI2, PEMT, PGRMC2, PHB2, PKP4, PLK2, PLPP3,
PNMA2, POLH, PPP1R10, PPP2R1A, PRCC, PRPF8, PSMB1, PSMD14, PSMD2, PTPN13, PURA, PURB, RAB12, RABEPK, RAD1, RANBP2, RAPGEF6, RBAK, RBM38, RC3H1, RDH10, REV3L, RFC4, RFX7, RIC8A,
RIF1, RMND5A, RNF111, RP2, RPL35A, RPL38, RPN2, RPP38, RPS24, RPS6KB2, RRM2B, SACS, SARS1, SCML1, SCML2, SERBP1, SETD3, SF1, SGTA, SINHCAF, SLC25A3, SLC38A2, SLC39A13, SLC6A9, SLC9A3,
SMAD2, SMC3, SNTB1, SNW1, SNX16, SNX25, SNX6, SON, SP1, SPTLC2, SREBF1, SRRM2, ST3GAL4, SULF2, SYBU, SYDE1, TAF15, TBC1D20, TCP11L2, TEAD1, TM2D1, TMED5, TMEM245, TMEM41B, TMEM62,
TMEM70, TNRC6A, TOB1, TPRA1, TRA2B, TRERF1, TRIAP1, TRPM7, TTLL12, UBE4B, UGP2, UHRF2, USP10, VAMP2, VPS26C, WASF1, WASHC5, WDFY3, WDHD1, WDR74, WNK2, WNT2, XBP1, XRCC3, XRCC6,
YOD1, YRDC, YTHDF1, YTHDF3, ZBTB21, ZBTB34, ZBTB38, ZFHX3, ZFP1, ZMYND11, ZNF217, ZNF264, ZNF417, ZNF423, ZNF598, ZNF654, ZNF678, ZNF7, ZNF740, ZNF770, ZNF800, ZNF829, ZNF92

Targets supported by PAR-CLIP, Western Blot (1):
- CCND1 (cyclin D1)

Targets supported by Western Blot (3):
BCL2, CDK2, CDK4
